Organism: Rattus norvegicus
Source: Reactome, Enrichment Map gene sets
Note: members projected from human orthologs

Genes (14):
- Irag1 (inositol 1,4,5-triphosphate receptor associated 1)
- Itpr1 (inositol 1,4,5-trisphosphate receptor, type 1)
- Nos1 (nitric oxide synthase 1)
- Nos2 (nitric oxide synthase 2)
- Nos3 (nitric oxide synthase 3)
- Pde10a (phosphodiesterase 10A)
- Pde11a (phosphodiesterase 11A)
- Pde1a (phosphodiesterase 1A)
- Pde1b (phosphodiesterase 1B)
- Pde2a (phosphodiesterase 2A)
- Pde5a (phosphodiesterase 5A)
- Pde9a (phosphodiesterase 9A)
- Prkg1 (protein kinase cGMP-dependent 1)
- Prkg2 (protein kinase cGMP-dependent 2)

Pathway: Nitric oxide stimulates guanylate cyclase
Identifier: 10185493
